Organism: Saccharomyces cerevisiae
Source: YeastCyc, ConsensusPathDB

Genes (3):
SAH1 SAM1 SAM2

Pathway: methionine degradation I (to homocysteine)
